Set: Tracheal agenesis
Species: Homo sapiens
Database: Enrichr library Rare Diseases AutoRIF ARCHS4 Predictions
Set type: genes associated with a disease
Resource: https://amp.pharm.mssm.edu/geneshot/

Genes (200):
A1BG ABAT ABCB11 ABCG8 ACOT12 ACOX2 ACSM2A ACSM2B ACSM5 ADGRB2 ADGRL1 ADGRL2 ADH1A ADH1C ADH4 ADH6 AFM AGT AGXT AGXT2 AIF1L AKR1C4 ALB ALDH1L1 ALDH4A1
ALDH7A1 AMBP ANG ANGPTL3 AOX1 APCS APOA5 APOC1 APOC2 APOC3 APOC4-APOC2 APOF APOH ARG1 ASGR2 ATP1A2 ATP1B2 AZGP1P1 BAAT BHMT2 C2orf72 C3P1 C4A C4B C4BPA
C5 C6 C8A C8B C9 CACHD1 CACNG7 CADM4 CFHR1 CFHR2 CFHR3 CFHR4 CFHR5 CNN3 CPB2 CYP2A6 CYP2B6 CYP2C8 CYP2C9 CYP2D6 CYP2E1 CYP4A11 CYP4A22 CYP8B1 DAB2IP
DDR1 DPYS EPHX1 F11 F12 F13B F2 F9 FAM181B FCN2 FCN3 FGA FGB FGFR1 FGL1 FMO3 FTCD G6PC1 GATM GJB1 GLDC GLI3 GLYAT GLYCTK GNMT
GPM6B GPRC5B GPT2 GYS2 HAO1 HAO2 HGFAC HPD HPN HPR HPX HRG HSD17B6 IGFALS INHBC ITIH1 ITIH3 ITIH4 KNG1 LPA LRIG1 LRP4 LRRN1 MASP2 MAT1A
MBL2 MLXIPL MPDZ MST1 MTARC2 MTND4P20 MTSS2 MYH10 NDRG2 NLGN2 NR1I2 OGDHL ORM1 ORM2 OTC PAH PC PCDHGC3 PGLYRP2 PHLPP1 PIPOX PLG PLGLB2 PLXNB1 PODXL
PON1 POR POU3F3 PROC PRODH2 PTPRS QKI RARRES2 RCOR2 RGN RP4-608O15.3 RP5-966M1.6 RTKN SAA4 SALL1 SALL2 SARDH SDS SEC16B SEMA6A SERPINA4 SERPINC1 SERPINF2 SFTA3 SHROOM3
SLC22A1 SLC22A10 SLC22A7 SLC25A18 SLC25A47 SLC27A5 SLC2A2 SLC38A3 SLC39A14 SLCO1B1 SMO SMOC1 TAT TDO2 TMPRSS6 TTYH1 TYRO3 UGT1A4 UGT2B10 UGT2B4 UGT2B7 UROC1 VTN ZC3H7B ZNF219
